Set: pronephros morphogenesis (GO:0072114)
Species: Danio rerio
Database: FishEnrichr library GO Biological Process GeneRIF Predicted zscore
Set type: genes predicted for the term from their co-expression with genes already linked to it

Genes (94):
- ahctf1 (AT-hook containing transcription factor 1)
- ajuba (ajuba LIM protein)
- anln (anillin, actin binding protein)
- arf1 (ARF GTPase 1)
- aspm (assembly factor for spindle microtubules)
- asz1 (ankyrin repeat, SAM and basic leucine zipper domain containing 1)
- aurka (aurora kinase A)
- aurkb (aurora kinase B)
- axin1 (axin 1)
- bmb (brambleberry)
- buc (bucky ball)
- ca15b (carbonic anhydrase 15b)
- caprin2 (caprin family member 2)
- ccnb1 (cyclin B1)
- ccnb2 (cyclin B2)
- ccne1 (cyclin E1)
- cdc25b (cell division cycle 25B)
- cdh1 (cadherin 1, type 1, E-cadherin (epithelial))
- cdk2 (cyclin dependent kinase 2)
- cdt1 (chromatin licensing and DNA replication factor 1)
- chd8 (chromodomain helicase DNA binding protein 8)
- cnot8 (CCR4-NOT transcription complex, subunit 8)
- ctnna1 (catenin alpha 1)
- ctnnb2 (catenin, beta 2)
- ctsba (cathepsin Ba)
- cyp11a1.1 (cytochrome P450 family 11 subfamily A member 1, tandem duplicate 1)
- ddx39ab (DExD-box helicase 39Ab)
- dnmt1 (DNA methyltransferase 1)
- dtl (denticleless E3 ubiquitin protein ligase adapter)
- dvl2 (dishevelled segment polarity protein 2)
- elavl1a (ELAV like RNA binding protein 1a)
- ephb4b (eph receptor B4b)
- esco2 (establishment of sister chromatid cohesion N-acetyltransferase 2)
- fbl (fibrillarin rRNA 2'-O-methyltransferase)
- fgfr1a (fibroblast growth factor receptor 1a)
- gdf3 (growth differentiation factor 3)
- gpc4 (glypican 4)
- gspt1l (G1 to S phase transition 1, like)
- hcfc1a (host cell factor C1a)
- hdac1 (histone deacetylase 1)
- hells (helicase, lymphoid specific)
- hmmr (hyaluronan mediated motility receptor)
- ippk (inositol-pentakisphosphate 2-kinase)
- irag2 (inositol 1,4,5-triphosphate receptor associated 2)
- jmjd6 (jumonji domain containing 6, arginine demethylase and lysine hydroxylase)
- kif11 (kinesin family member 11)
- llgl1 (LLGL scribble cell polarity complex component 1)
- lmo7b (LIM domain 7b)
- lnx2b (ligand of numb-protein X 2b)
- micall2a (mical-like 2a)
- micall2b (mical-like 2b)
- mid1ip1l (MID1 interacting protein 1, like)
- myh9a (myosin, heavy chain 9a, non-muscle)
- mylipa (myosin regulatory light chain interacting protein a)
- ncapd2 (non-SMC condensin I complex, subunit D2)
- ncaph (non-SMC condensin I complex, subunit H)
- nucleolin (nucleolin multifunctional protein)
- nusap1 (nucleolar and spindle associated protein 1)
- pak4 (p21 protein (Cdc42/Rac)-activated kinase 4)
- pard6gb (par-6 family cell polarity regulator gamma b)
- pcna (proliferating cell nuclear antigen)
- piwil2 (piwi-like RNA-mediated gene silencing 2)
- plk1 (polo-like kinase 1 (Drosophila))
- plxnb2a.1 (plexin b2a, tandem duplicate 1)
- prmt6 (protein arginine methyltransferase 6)
- prpf8 (pre-mRNA processing factor 8)
- rac1a (Rac family small GTPase 1a)
- racgap1 (Rac GTPase activating protein 1)
- rarab (retinoic acid receptor, alpha b)
- rbpja (recombination signal binding protein for immunoglobulin kappa J region a)
- ror2 (receptor tyrosine kinase-like orphan receptor 2)
- ryk (receptor like tyrosine kinase)
- sass6 (SAS-6 centriolar assembly protein)
- septin9a (septin 9a)
- slc16a3b (solute carrier family 16 member 3b)
- slc25a25a (solute carrier family 25 member 25a)
- slc2a10 (solute carrier family 2 member 10)
- smad5 (SMAD family member 5)
- smarca4a (SWI/SNF related BAF chromatin remodeling complex subunit ATPase 4a)
- snai1a (snail family zinc finger 1a)
- sox11b (SRY-box transcription factor 11b)
- sox19b (SRY-box transcription factor 19b)
- ssrp1a (structure specific recognition protein 1a)
- tjp3 (tight junction protein 3)
- tmprss4a (transmembrane serine protease 4a)
- tnpo2a (transportin 2a)
- top2a (DNA topoisomerase II alpha)
- ttk (ttk protein kinase)
- uhrf1 (ubiquitin-like with PHD and ring finger domains 1)
- unga (uracil DNA glycosylase a)
- vangl2 (VANGL planar cell polarity protein 2)
- wee1 (WEE1 G2 checkpoint kinase)
- wls (Wnt ligand secretion mediator)
- yap1 (Yes1 associated transcriptional regulator)
